# Vascular cell, Spinal cord

Organism: Homo sapiens
Source: CellMarker 2.0
Tissue: Spinal cord
Condition: normal

Marker genes (2):
- PDGFRB (platelet derived growth factor receptor beta): experiment (PMID 34605607)
- CDH5 (cadherin 5): experiment (PMID 34605607)

Papers: Single-cell analysis reveals dynamic changes of neural cells in developing human spinal cord. EMBO reports 2021 (PMID 34605607)
